Gene list: cerebral inclusion bodies
Species: Homo sapiens
Database: Harmonizome dataset HPO Gene-Disease Associations
Description: Nuclear or cytoplasmic aggregates of stainable substances within cells of the brain. (Human Phenotype Ontology, HP_0100314)
Link: http://compbio.charite.de/hpoweb/showterm?id=HP:0100314
Set type: phenotype
Association: gene-phenotype associations by mapping disease genes to disease phenotypes
Measurement: association by data aggregation

Genes (11):
C19orf12, APP, EIF4G1, PLA2G6, MAPT, APOE, PSEN1, NPC2, NPC1, SNCA, PRNP
